# suppurative otitis media

Organism: Mus musculus
Source: Alliance of Genome Resources disease annotations
Evidence codes: IEA electronic annotation

A otitis media which involves inflammation of the middle ear with infected effusion containing pus.

Associated genes (3):
- Ifng (interferon gamma): marker via orthology, IEA based on IFNG (Hsa)
- Tlr2 (toll-like receptor 2): marker via orthology, IEA based on TLR2 (Hsa)
- Tlr4 (toll-like receptor 4): marker via orthology, IEA based on TLR4 (Hsa)

Identifier: DOID:11506
Synonyms: otitis media with effusion - purulent; Purulent Otitis Media
Parent terms: is a otitis media; is a Suppuration
